# regulation of hydrogen peroxide metabolic process (GO:0010310)

Organism: Homo sapiens
Source: miEAA, GO Annotations indirect mature

microRNAs (77):
hsa-miR-320a-3p, hsa-miR-361-5p, hsa-miR-3612, hsa-miR-183-3p, hsa-miR-193b-3p, hsa-miR-142-5p, hsa-miR-3175, hsa-miR-365b-3p, hsa-miR-1207-5p, hsa-miR-194-5p, hsa-miR-144-3p, hsa-miR-136-5p, hsa-miR-300, hsa-miR-4311, hsa-miR-655-3p, hsa-miR-651-3p, hsa-miR-574-3p, hsa-miR-374a-3p, hsa-miR-374b-5p, hsa-miR-6825-5p, hsa-miR-450a-2-3p, hsa-miR-1178-5p, hsa-miR-483-3p, hsa-miR-3150a-3p, hsa-miR-224-5p,
hsa-miR-425-3p, hsa-miR-583, hsa-miR-3686, hsa-miR-146a-5p, hsa-miR-6513-3p, hsa-miR-365a-3p, hsa-miR-5692c, hsa-miR-4720-3p, hsa-miR-374c-5p, hsa-miR-624-3p, hsa-miR-3622b-5p, hsa-miR-6857-5p, hsa-miR-374a-5p, hsa-miR-6124, hsa-miR-6504-3p, hsa-miR-4763-3p, hsa-miR-381-3p, hsa-miR-30c-5p, hsa-miR-1343-5p, hsa-miR-155-5p, hsa-miR-2115-3p, hsa-miR-1276, hsa-miR-7150, hsa-miR-6763-5p, hsa-miR-215-5p,
hsa-miR-939-5p, hsa-miR-16-1-3p, hsa-miR-3665, hsa-miR-582-5p, hsa-miR-192-5p, hsa-miR-650, hsa-miR-101-3p, hsa-miR-101-5p, hsa-miR-570-3p, hsa-miR-6810-5p, hsa-miR-369-3p, hsa-miR-586, hsa-miR-542-3p, hsa-miR-5587-5p, hsa-miR-5692b, hsa-miR-576-5p, hsa-miR-3934-5p, hsa-miR-124-3p, hsa-miR-5572, hsa-miR-2110, hsa-miR-4260, hsa-miR-5700, hsa-miR-652-3p, hsa-miR-142-3p, hsa-miR-4736,
hsa-miR-122-5p, hsa-miR-885-5p
